GOBP_MAMMARY_GLAND_EPITHELIUM_DEVELOPMENT
Homo sapiens, MSigDB 2026.2.Hs, GO biological process

mammary gland epithelium development

Exact source: GO:0061180

Members (26):
- AKT1 (AKT serine/threonine kinase 1)
- AKT2 (AKT serine/threonine kinase 2)
- BRCA2 (BRCA2 DNA repair associated)
- CSF1R (colony stimulating factor 1 receptor)
- DEAF1 (DEAF1 transcription factor)
- EPHA2 (EPH receptor A2)
- ERBB4 (erb-b2 receptor tyrosine kinase 4)
- FGFR2 (fibroblast growth factor receptor 2)
- FOXB1 (forkhead box B1)
- GATA3 (GATA binding protein 3)
- GPX1 (glutathione peroxidase 1)
- ID2 (inhibitor of DNA binding 2)
- IRF6 (interferon regulatory factor 6)
- JAK2 (Janus kinase 2)
- LATS1 (large tumor suppressor kinase 1)
- LBH (LBH regulator of Wnt signaling pathway)
- PERP (p53 apoptosis effector related to PMP22)
- ROBO1 (roundabout guidance receptor 1)
- RREB1 (ras responsive element binding protein 1)
- RTN4 (reticulon 4)
- SCRIB (scribble planar cell polarity protein)
- WNT2 (Wnt family member 2)
- WNT3 (Wnt family member 3)
- WNT4 (Wnt family member 4)
- WNT7B (Wnt family member 7B)
- ZNF703 (zinc finger protein 703)
